Organism: Homo sapiens
Source: ChEA3 tissue library, lung
Content: genes co-expressed with the factor in samples of this tissue

Co-expressed genes (300):
SUCLG2P4, CDH8, ZNF843, SLC9A4, WDR87, USH2A, ZAN, GOLGA8J, RNASE10, MS4A4E, GRIN2B, PATE4, GABRG3, CACNG8, HERC2P4, OTOA, NPFFR1, ADGRF2P, OR7E94P, OR7D2, XKR9, RP11-74M13.4, CES3, RPL3L, FRRS1L,
SLC38A9, GYG2P1, DUX4L26, RP11-104C4.2, TYRO3, NIBAN3, C15orf40, RP5-1000K24.2, OR4A14P, RP11-402K9.1, LINC02898, KIR3DX1, ANKLE1, HYKK, SNX19P1, XKR4, SORCS1, ATP6V0A2, AC009299.4, GOLGA2P11, METTL21A, FOXD4L5, HTRA4, KLHL33, UTS2B,
TMC2, ADH4, BBS5, KCNB1, TBC1D32, GTF2IP13, DNM1P46, RP11-526A4.1, CYP1A2, RP11-192H23.4, ABHD12B, MYO15A, C4orf36, LRTM3, HERC2P8, GSG1, NWD2, CT476828.20, IGFL4, GEMIN6, RP11-308D16.2, ZNF793, DNAH8, TCEANC2, EYS,
TBC1D29P, CT476828.21, CT476828.5, ZNF556, ZNF670-ZNF695, L2HGDH, TPTE2P2, RP1L1, TCP10L3, RGSL1, REDIC1, CHP2, MCF2L2, TTC7B, HERC2P5, CDC27P3, PDE6A, FAM221A, INO80C, OPRM1, TECRL, AC079355.1, GADL1, LDHAL6CP, RP11-153M7.3,
C4BPB, AC008072.1, CYB5R5, GLIPR1L2, MGAT4C, CCDC122, RGMA, EFCAB5, SLC12A1, LCLAT1, SEPTIN14, LRRTM4, MED9, ADGRA1, DUX4L19, SLC14A2, EPPIN, RP11-386I23.1, AKR1B15, OR11A1, RDH16, SHISA9, CCDC30, ZNF99, RP11-586D19.1,
ZNF519, SERPINA10, RPS6KA5, RP11-9J18.1, RP11-10O17.1, SLC17A2, GRAMD4P7, SLC22A8, TUBB8, RP1-76C18.1, AL354822.1, CECR7, RP11-809N15.3, CTC-281F24.3, RP11-307A17.2, DPY19L2P2, ZDHHC15, FAM47E, GNRHR2, FAM153B, EFCAB3, AP002962.1, FBXO48, PSG7, ABCC12,
PCDHA4, CACNB4, CACNA1S, NANOG, RP11-574M7.1, PLEKHD1, CA5A, CFAP92, AC073333.1, ANKRD20A3P, ACSM2A, GSTO2, FAM90A12, RNFT2, AL023806.1, PRR19, UGT8, HRG, HTN1, SLC22A25, ARHGEF9, FAM135B, CRYBB2P1, REXO1L1P, SHC4,
GOLGA8R, MTCO1P1, USP17L7, ANKRD20A8P, SLC6A5, UNC80, DELEC1, AC008132.13, GABRG1, TOPAZ1, SLCO1A2, FAM90A24, CEP43, FBXO24, CFAP107, ASPA, DCDC1, MROH7, CPN2, OPRD1, KIF6, CHRNA7, HTN3, SULT1C5P, AC008565.1,
NXNL2, SLC27A5, GABRR3, MYORG, AC156455.2, LINC00933, MYT1L, LRRC2, RP11-536C10.3, NQO2, TRIM73, CDC27P1, GOLGA8CP, ZKSCAN3, SKINT1L, PSPN, SCN10A, TMEM182, MTRFR, SPC25, ZNF667, ZNF429, PACRGL, RP11-290L7.5, TRDN,
ZNF850, C12orf60, CYP2E1, CYB5R4, RAB6C-AS1, KSR2, POTEC, RP11-47I22.4, C2orf81, DLGAP2, ASB4, USP17L11, SVOP, LPAL2, RPS6KL1, ZC3H11D, ACOT11, DYNAP, CCDC125, SLC25A45, PGM5P2, ZNF225, OTOG, CFAP97D1, RAD51D,
NRXN1, SYCP1, SLC22A20P, ALG11, RP11-726G1.1, SPATA6L, EFCAB11, GALR1, SPATA31D1, MYLK3, WTIP, USP6, GOLGA8F, EPS15P1, ASB3, ANKRD30BP2, GABRA1, ATP10B, LCN15, ZBTB8B, DUX4L18, ZNF527, NLRP8, STRC, C2CD3,
MYO16, ABCC13, MTO1, ZNF585A, TMEM212, SLC3A1, ESCO1, DNM1P34, ZNF788P, AMDHD1, CEP89, ACSM2B, CCDC169, ZNF493, COL28A1, KCNV1, SLC35E3, STK33, KCNG4, SPINK9, SRD5A1, HHLA1, CYSLTR1, TIGD1, SPP2

Transcription factor: LMX1B (LIM homeobox transcription factor 1 beta)
